# dynein complex binding

Organism: Mus musculus
Source: Gene Ontology annotations
Aspect: molecular function
Evidence codes: IBA biological aspect of ancestor; IDA direct assay; IEA electronic annotation; IPI physical interaction; ISO sequence orthology; ISS sequence or structural similarity

Binding to a dynein complex, a protein complex that contains two or three dynein heavy chains and several light chains, and has microtubule motor activity.

Genes annotated directly (25):
- Bicd2 (BICD cargo adaptor 2): enables, IDA PMID:22956769; IEA; IBA
- Gpsm2 (G-protein signalling modulator 2 (AGS3-like, C. elegans)): enables, ISS; IEA; ISO
- Dnaaf8 (dynein axonemal assembly factor 8): enables, IEA
- Dnaaf1 (dynein, axonemal assembly factor 1): enables, ISS; IBA; IEA; ISO
- Fmr1 (fragile X messenger ribonucleoprotein 1): enables, IDA PMID:18539120
- Apc (APC, WNT signaling pathway regulator): enables, IPI with Dnai1 PMID:28057765; ISO
- Cenpf (centromere protein F): enables, IEA; IBA; ISO
- Pafah1b1 (platelet-activating factor acetylhydrolase, isoform 1b, subunit 1): enables, IEA; ISO
- Katnb1 (katanin p80 (WD40-containing) subunit B 1): enables, IDA PMID:16203747
- Numa1 (nuclear mitotic apparatus protein 1): enables, ISS; IEA; ISO
- Tpr (translocated promoter region, nuclear basket protein): enables, ISO
- Atmin (ATM interactor): enables, IEA; ISO
- Ppp1r42 (protein phosphatase 1, regulatory subunit 42): enables, IDA PMID:19886865
- Cfap73 (cilia and flagella associated protein 73): enables, ISS
- Kash5 (KASH domain containing 5): enables, IDA PMID:24062341; IBA
- Hdac6 (histone deacetylase 6): enables, IEA; ISO
- Smc3 (structural maintenance of chromosomes 3): enables, ISS; IEA; ISO
- Rab29 (RAB29, member RAS oncogene family): enables, ISO
- Snca (synuclein, alpha): enables, ISO
- Katna1 (katanin p60 (ATPase-containing) subunit A1): enables, IDA PMID:16203747
- Gsk3b (glycogen synthase kinase 3 beta): enables, IPI with Dnai1 PMID:28057765
- Cfap100 (cilia and flagella associated protein 100): enables, ISS
- Bcl2l11 (BCL2 like 11): enables, IDA PMID:12142566
- Bicd1 (BICD cargo adaptor 1): enables, IEA; IBA; ISO
- Dctn6 (dynactin 6): enables, IDA PMID:10525537; IBA

Identifier: GO:0070840
Parent terms: is a protein-containing complex binding
